Organism: Homo sapiens
Source: ChEA3 tissue library, liver
Content: genes co-expressed with the factor in samples of this tissue

Co-expressed genes (300):
INTU, HTN1, FSIP2, AL023806.1, TMEM182, ZC3H11D, FRK, NOPCHAP1, KPNA5, ATP9B, CCDC122, ADAMTSL3, ZNF562, ODF2L, FAM228B, SHISA9, CFAP69, ASTN2, FGF13, LDHAL6CP, MIPOL1, CCDC125, CYB5R5, UNC80, STK33,
ZNF471, PHC3, SHPRH, PCDHA4, SFT2D2, TBC1D8B, AGO3, RPAP2, ORC4, ATXN3, NEDD4, FAM241A, OPHN1, KIAA1328, GSG1, OLA1P3, LINC02898, TMEM212, AC008072.1, ZNF519, GADL1, ASB3, POU5F2, LCLAT1, VPS13B,
REV3L, HELB, ZNF445, WDPCP, GRAMD4P3, SLC9A4, RP11-402K9.1, CCDC30, TBC1D32, MBD5, CCDC144A, ZNF493, ZNF621, REXO1L1P, SPEF2, CLN5, GYG2P1, SMAD2, KIR3DX1, RP11-153M7.3, KMT2C, SULT1B1, PARP15, CYSLTR1, ZNF506,
RP11-169L17.3, GOLGB1, C4orf36, RP11-9J18.1, MTRFR, MGAT4C, ZNF37BP, MAB21L3, BRWD1, CCDC144BP, EPPIN, ZNF264, HLA-DQA1, ACBD7, KCNV1, RASEF, RP11-307A17.2, PEAK1, ZNF91, CYB5R4, TIGD1, EFHC1, NPAP1, ZNF440, HTN3,
ARID2, CSPG4P12, CFLAR, DMTF1, ZNF814, MRTFB, RPS6KA5, HNRNPA1P54, FTO, ASH1L, SLC14A2, RP11-455G16.1, TMEM45A, SPINK9, DDX50P1, ADAM32, TCTN1, NOS1, LPP, WTIP, FAM227A, MDM4, GK5, UBN2, CTD-2554C21.2,
RC3H1, KLHL33, PATJ, ABI2, CFAP54, ZNF793, XKR9, SLC35E3, KMT2A, RGMA, ZNF26, ADCY2, MAST4, ZNF670-ZNF695, GALR1, RP5-1000K24.2, CCDC169, TET2, CAPS2, SPDYE16, POTEC, EPB41L4A, C2orf81, ZNF8, RP11-47I22.4,
ZNF37A, KLF8, NF1, SZT2, ATP10B, ZFP14, ZNF708, NKTR, MCF2L2, RP11-749H20.3, USP8, XRCC2, ZBTB37, ZNF233, RP11-203I2.2, ST8SIA5, POLR2J3, GLB1L3, ZNF585A, RBM28, SHC4, ZNF431, AKAP9, ACOT11, ZNF736,
TMEM236, SETD2, ZNF587, GNRHR2, TNRC6B, DDHD1, GABPB2, USP33, TBCK, DDX3P1, AP002962.1, TTC34, ZNF587B, RP11-536C10.3, DELEC1, ANKRD36, RP1-76C18.1, PBX1, ARID1B, KANSL1, PPP5D1P, OR7D2, FER, LRRTM2, ZNF397,
TOGARAM2, GLIPR1L2, BAZ2B, RP11-74M13.4, BLTP1, RP11-497H16.5, RP11-124L9.2, N4BP2L2, CHP2, ATF7IP, CARF, RP11-188C12.2, BPTF, APOL4, ZNF829, RP11-10O17.1, AC012513.4, NIBAN3, CDKL5, ZNF382, ZNF480, MORC4, ZNF43, CRACR2A, SPC25,
HERC2P8, TCEANC2, KIAA0825, BLOC1S6, HERC2P5, ATXN7, CFAP251, MAGI3, ERVW-1, CEP126, PLEKHA5, NIPBL, OR4A14P, ZNF407, RP11-484L7.2, ATXN1, SLC7A14, KAT6A, ZNF429, CCSER1, CHD9, KANSL1L, KYNU, ARHGAP32, GSTO2,
ZDHHC15, ZNF280D, ZNF780B, ZNF667, NPFFR1, SPATA31G1, PGM5P2, BCL2, MED13, INO80D, DYNAP, CATSPER2, CYP4F8, HMGN1P36, PPP1R12B, EYS, ATXN2, SAG, USF3, CHD6, NAIP, LRRC37A2, LHFPL5, ZNF234, RUFY2,
LATS1, RICTOR, SYNE2, VPS13D, OMG, MED13L, RP11-111M22.2, PACRGL, BRD10, SYCP1, ZBTB8B, ATAD2B, ZNF347, RP11-526A4.1, ZNF292, NAALADL2, SCD5, LRRC74B, ZFC3H1, RP5-1063M23.3, PNISR, NPIPB4, SLC2A11, KCNC4, MPV17L

Transcription factor: ZSCAN30 (zinc finger and SCAN domain containing 30)
